GO term: lead ion transmembrane transporter activity
Species: Canis lupus familiaris
Database: Gene Ontology annotations
Description: Enables the transfer of lead (Pb) ions from one side of a membrane to the other.
Identifier: GO:0015094
Parent terms: is a metal ion transmembrane transporter activity
Aspect: molecular function
Evidence codes: IBA biological aspect of ancestor; IEA electronic annotation

Genes annotated directly (1):
- SLC11A2 (solute carrier family 11 member 2): enables, IBA; IEA
